Organism: Homo sapiens
Source: Harmonizome dataset Tabula Sapiens Gene-Cell Associations
Set type: cell type
Association: gene-cell type associations by differential expression of gene across cell types
Measurement: gene expression by RNA-seq

Genes (100):
LENEP, CRYBA4, KCNAB1, MYH11, SYNM, NRIP2, PTTG2, UNC13C, RCAN2, CACNA1H, CRYBB2, APOLD1, SGIP1, NTRK3, CH25H, NOTCH3, SLC6A17, ITGA7, GRIP2, FLNA, MYLK, PDE5A, WTIP, RGS16, ATP1A2,
SMTN, LMOD1, ADAMTS1, KCNMB1, TPM2, SYNPO2, GABRD, ACTA2, CSRP1, PTP4A3, SCN3A, RGS6, AOC3, SUSD5, TNS1, CBLN1, FBXL13, CSPG4, TAGLN, COCH, SORBS1, DSTN, CCDC3, ITGA8, NFASC,
PPP1R12B, PPP1R14A, DNAJC27, MYL9, NMNAT2, SLC38A11, LPP, SSTR2, AVPR1A, HEYL, TTLL7, SLMAP, KLHL23, KANK2, TBX18, PDE3A, PRUNE2, AKAP6, DGKG, SLC2A4, DACT3, RIMS3, ITIH5, INPP5A, LGI4,
HES4, PALLD, SPEG, FOXC1, MSRB3, ALX3, AMIGO2, DMPK, COL18A1, MYOM1, PEX5L, BRSK2, ADRA2A, SUSD2, KCNA5, ZNF141, RBPMS2, TPM1, RNF152, COX4I2, SORBS2, FRZB, CASQ2, RGS5, TTN

Gene set: Eye-endothelial cell
endothelial cell from eye associated with CL_0000115 (Tabula Sapiens)
